mmu-miR-220
Mus musculus, RegNetwork

Targets (245):
9530068E07Rik, Abcg5, Abhd5, Abt1, Acly, Adamts5, Adcy9, Adgra3, Adissp, Afp, Aifm3, Aig1, Ambra1, Ankrd22, Anxa11, Ap2a1, Arid2, Ark2c, Armc1, Art5, Ascc3, Atf7ip2, Atg9a, Atoh1, B3galnt2,
BC003266, Bex3, Bnip2, Brd8dc, Brk1, Ca2, Camkv, Camta1, Casz1, Ccdc158, Ccdc28a, Ccdc80, Cd320, Cd34, Cd93, Cdk1, Cenpt, Chac1, Ciao3, Ciart, Cisd1, Clk3, Cltc, Cmas, Cntln,
Cops5, Cplx2, Cpped1, Crmp1, Csnk2b, Cstdc1, Ctla2a, Ctr9, Ctsj, Dazap2, Ddx52, Dennd2d, Depdc1b, Dnajb4, Dtwd2, Duox2, Dync1i1, Dynlt2b, Egln2, Elk1, Emc4, Eme2, Enpp1, Erg28, Eri3,
Esrp1, Exo5, Eya1, Fgf10, Fgf16, Fkbp5, Fmn2, Folr1, Foxi1, Fut8, Fzd3, Galnt2, Gan, Gclm, Gins1, Gm16497, Gpr149, Gprc5c, Gria1, Gsk3a, Hacd4, Hat1, Heatr1, Hint2, Hmgn3,
Hnrnpul1, Hpse, Hsd17b12, Hspa5, Hsph1, Il19, Ilf3, Intu, Irf1, Itgb1bp2, Kctd6, Kdm7a, Khdrbs3, Kif1c, Krt76, Lamc2, Laptm5, Larp6, Lbp, Lrrc36, Lrrc42, Lsm14b, Lyset, Map1lc3a, Map2k1,
Map3k1, Mapk9, Marchf10, Meaf6, Megf8, Mllt3, Mog, Mospd1, Msn, Mucl3, Mxi1, Myb, N4bp2l1, Ncam2, Ngdn, Ngrn, Nln, Nova2, Nppa, Nrbf2, Nrf1, Nsmf, Nudt16l1, Nup153, Nxn,
Ogfod2, Ola1, Olig3, Otud3, Paip2b, Pbrm1, Pcdh17, Pcgf5, Pdpk1, Pex11b, Phb1, Phkb, Pik3ip1, Pik3r1, Pikfyve, Pla2g3, Plekhg3, Plxnb1, Pnrc1, Ppp1ca, Ppp4r1, Pramel23, Prb1b, Prcp, Prkdc,
Pttg1ip, Ptx3, Rab2a, Rab3b, Racgap1, Rasal2, Rbm28, Ros1, Rraga, Rtel1, Rusc1, Saraf, Scamp5, Sh3gl3, Siglech, Simc1, Slc17a2, Slc4a7, Slc7a3, Slc8a1, Sltm, Smtnl2, Smyd3, Snip1, Snx13,
Sox3, Spr, Ss18, Stag2, Stat6, Stk35, Strn3, Stxbp5, Sucla2, Sumf1, Sumo1, Syt12, Tafa3, Tank, Tardbp, Tdrd9, Tead4, Tesk2, Tmcc2, Tmem178b, Tmem198, Tmem87a, Tnfaip8l3, Trappc10, Trappc8,
Tspoap1, Ttc39a, Ttll6, Tvp23b, Ubn2, Unc5c, Usp2, Usp29, Usp5, Vamp2, Wee1, Xpo7, Ywhab, Zdhhc19, Zeb2, Zfp354a, Zfp366, Zfp866, Zfp939, Zmat3
